Organism: Homo sapiens
Source: Harmonizome
Protein domains predicted for gene products based on sequence similarity to known domain signatures

## Microtubule-associated protein 6
Genes: MAP6, MAP6D1

## Tight junction protein ZO-3
Genes: TJP3

## Gem-associated protein 2, metazoa
Genes: GEMIN2

## Regulator of G-protein signalling 1
Genes: RGS1

## Lipoamide Acyltransferase
Genes: DBT

## Melanoma-associated antigen D4
Genes: MAGED4

## Glycoside hydrolase, family 2, conserved site
Genes: GUSB

## 10-formyltetrahydrofolate dehydrogenase
Genes: ALDH1L1, ALDH1L2

## Actin-filament associated protein
Genes: AFAP1, AFAP1L1, AFAP1L2

## Transforming protein C-ets-2
Genes: ETS2

## Glucose-6-phosphatase
Genes: G6PC1, G6PC2, G6PC3

## Ergosterol biosynthesis ERG4/ERG24
Genes: DHCR7, LBR, TM7SF2

## Ribonuclease CAF1
Genes: CNOT7, CNOT8, PARN, PNLDC1, TOE1

## Cannabinoid receptor type 2
Genes: CNR2

## FY-rich, C-terminal
Genes: KMT2A, KMT2B, KMT2C, KMT2D, FYRD1

## Nascent polypeptide-associated complex NAC domain
Genes: BTF3, BTF3L4, NACA, NACA2, NACAD

## Glycine cleavage system P protein
Genes: GLDC

## Nuclear pore protein 84/107
Genes: NUP107

## CD44 antigen
Genes: CD44

## SRI, Set2 Rpb1 interacting
Genes: SETD2

## Histone-lysine N-methyltransferase Smyd3
Genes: SMYD3

## NADH dehydrogenase [ubiquinone] 1 alpha subcomplex subunit 3
Genes: NDUFA3

## Nucleoside-triphosphatase, THEP1 type
Genes: NTPCR

## Nucleoporin p58/p45
Genes: NUP58

## Nuclear receptor coactivator 3
Genes: NCOA3

## Potassium channel, inwardly rectifying, Kir2.1
Genes: KCNJ2

## Isocitrate dehydrogenase NADP-dependent
Genes: IDH1, IDH2

## Jumping translocation breakpoint
Genes: JTB

## NADH dehydrogenase, subunit C
Genes: NDUFS3

## Bcl-2-interacting killer
Genes: BIK


Collection: InterPro Predicted Protein Domain Annotations
